Organism: Caenorhabditis elegans
Source: Alliance of Genome Resources curated wild-type expression

Genes expressed here (5):
- egl-18 (Putative transcription factor egl-18): (Nematoda Life Stage, in situ reporter) PMID:11532911
- elt-6 (Transcription factor elt-6): (Nematoda Life Stage, in situ reporter) PMID:11532911
- hlh-2 (Helix-loop-helix protein hlh-2): (Nematoda Life Stage, immunohistochemistry) PMID:9187144
- med-1 (GATA-type domain-containing protein): (Nematoda Life Stage, in situ reporter) PMID:11463373
- pha-4 (Defective pharyngeal development protein 4): (Nematoda Life Stage, in situ reporter) PMID:18587405

Structure: MSaapap
embryonic cell
Identifier: WBbt:0006533
Parent terms: is a embryonic cell
